Organism: Homo sapiens
Source: GenCC gene-disease validity submissions

Genes (1):
- RPGRIP1 (RPGR interacting protein 1): strong (autosomal recessive, PanelApp Australia) PMID:31666973 PMID:33308271; definitive (autosomal recessive, G2P) PMID:12920076 PMID:26992781

Disease: cone-rod dystrophy 13
Identifier: MONDO:0011987
